# PKA activation in glucagon signalling

Organism: Homo sapiens
Source: Harmonizome dataset Reactome Pathways 2024
Set type: pathway
Association: protein-pathway associations from curated pathways
Measurement: association by literature curation

Genes (17):
ADCY8 PRKAR1A ADCY1 PRKAR2B PRKACB PRKAR2A ADCY7 ADCY2 ADCY9 GNAS PRKAR1B ADCY6 PRKACG PRKACA ADCY4 ADCY3 ADCY5

Link: https://reactome.org/PathwayBrowser/#/R-HSA-164378
